GO term: S-(hydroxymethyl)glutathione dehydrogenase [NAD(P)+] activity
Species: Danio rerio
Database: Gene Ontology annotations
Description: Catalysis of the reaction: S-(hydroxymethyl)glutathione + NAD(P)+ = S-formylglutathione + NAD(P)H + H+.
Identifier: GO:0051903
Parent terms: is a oxidoreductase activity, acting on the CH-OH group of donors, NAD or NADP as acceptor
Aspect: molecular function
Evidence codes: IBA biological aspect of ancestor

Genes annotated directly (1):
- adh5l (alcohol dehydrogenase 5-like): enables, IBA
